Compound: Rosiglitazone + metformin
Species: Homo sapiens
Database: DGIdb

Targets (5):
- AURKA (aurora kinase A): TTD
- AURKB (aurora kinase B): TTD
- FGFR1 (fibroblast growth factor receptor 1): TTD
- KDR (kinase insert domain receptor): TTD
- PDGFRB (platelet derived growth factor receptor beta): TTD
